ncRNA transcription (GO:0098781)
Mus musculus, miEAA, GO Annotations indirect mature

microRNAs (12):
mmu-miR-1843b-5p, mmu-miR-212-5p, mmu-miR-329-3p, mmu-miR-362-3p, mmu-miR-432, mmu-miR-466f-3p, mmu-miR-466i-3p, mmu-miR-466m-3p, mmu-miR-466o-3p, mmu-miR-466q, mmu-miR-467f, mmu-miR-669f-3p
